GO term: regulation of proline transport
Species: Mus musculus
Database: Gene Ontology annotations
Description: Any process that modulates the frequency, rate or extent of proline transport.
Identifier: GO:0070881
Parent terms: is a regulation of organic acid transport; is a regulation of amino acid transport
Regulates: regulates proline transport
Child terms with annotated genes: regulation of L-proline import across plasma membrane (2)
Aspect: biological process
Evidence codes: ISO sequence orthology

Genes annotated directly (1):
- Slc36a2 (solute carrier family 36 (proton/amino acid symporter), member 2): involved in, ISO

Further genes annotated to more specific terms (2):
Ace2, Cltrn
